congenital disorder of glycosylation Il
Xenopus tropicalis, Alliance of Genome Resources disease annotations

A congenital disorder of glycosylation I that is characterized by progressive microcephaly, hypotonia, developmental delay, drug-resistant infantile epilepsy, and hepatomegaly and has material basis in homozygous mutation in the ALG9 gene on chromosome 11q23.

Identifier: DOID:0080564
Synonyms: ALG9 CONGENITAL DISORDER OF GLYCOSYLATION; CDG1L; CDG Il; CDGIl; congenital disorder of glycosylation 1l; congenital disorder of glycosylation, type 1L
Parent terms: is a congenital disorder of glycosylation type I; is a autosomal recessive disease
Evidence codes: IEA electronic annotation

Associated genes (1):
- alg9 (ALG9, alpha-1,2-mannosyltransferase): implicated via orthology, IEA based on ALG9 (Hsa)
